# Endothelial cell, Brain, Medulloblastoma

Organism: Mus musculus
Source: CellMarker 2.0
Tissue: Brain
Condition: Medulloblastoma

Marker genes (1):
- Cldn5 (claudin 5): experiment (PMID 35080986)

Cell Ontology: CL:0000115
Papers: Enhancing CDK4/6 inhibitor therapy for medulloblastoma using nanoparticle delivery and scRNA-seq-guided combination with sapanisertib. Science advances 2022 (PMID 35080986)
